Organism: Canis lupus familiaris
Source: Gene Ontology annotations
Aspect: biological process
Evidence codes: IEA electronic annotation; ISS sequence or structural similarity

Genes annotated directly (1):
- HMGB1 (high mobility group box 1): involved in, ISS; IEA

Genes annotated directly: involved in, IEA (8):
- ADGRB1 (adhesion G protein-coupled receptor B1)
- ALOX15 (arachidonate 15-lipoxygenase)
- DNASE2 (deoxyribonuclease 2, lysosomal)
- GAS6 (growth arrest specific 6)
- ITGAV (integrin subunit alpha V)
- MFGE8 (milk fat globule EGF and factor V/VIII domain containing)
- RARA (retinoic acid receptor alpha)
- TGM2 (transglutaminase 2)

Further genes annotated to more specific terms (7):
ANXA1 LOC486082 SCARB1 THBS1 XKR4 XKR7 XKR8

GO term: apoptotic cell clearance
The recognition and removal of an apoptotic cell by a neighboring cell or by a phagocyte.
Identifier: GO:0043277
Synonyms: apoptotic cell removal; efferocytosis; programmed cell clearance
Parent terms: is a phagocytosis
Child terms with annotated genes: engulfment of apoptotic cell (6); recognition of apoptotic cell (1); neutrophil clearance (3)
